Organism: Homo sapiens
Source: miEAA, miRTarBase mature

microRNAs (41):
hsa-miR-633, hsa-miR-578, hsa-miR-6845-3p, hsa-miR-6864-3p, hsa-miR-526b-5p, hsa-miR-1244, hsa-miR-5692a, hsa-miR-518a-5p, hsa-miR-548g-5p, hsa-miR-548aw, hsa-miR-6892-3p, hsa-miR-1468-3p, hsa-miR-548aj-5p, hsa-let-7a-3p, hsa-miR-4469, hsa-miR-6873-3p, hsa-miR-548f-5p, hsa-miR-6505-3p, hsa-miR-744-5p, hsa-miR-642a-5p, hsa-miR-4287, hsa-miR-4768-5p, hsa-miR-527, hsa-miR-942-5p, hsa-miR-4713-5p,
hsa-miR-7113-3p, hsa-miR-3923, hsa-miR-6867-3p, hsa-miR-325, hsa-miR-455-5p, hsa-miR-548x-5p, hsa-miR-499b-5p, hsa-miR-6833-3p, hsa-miR-19a-3p, hsa-miR-4685-3p, hsa-miR-2276-5p, hsa-miR-19b-3p, hsa-miR-21-5p, hsa-miR-1278, hsa-miR-629-5p, hsa-miR-4477a

microRNA set: TRIM33
